Phenotype: ionic stress resistance: decreased (zinc(2+))
Species: Saccharomyces cerevisiae S288C
Database: Saccharomyces Genome Database phenotype annotations
Parent terms: is a ionic stress resistance: decreased

Genes whose perturbation gives this phenotype (2):
- YPT7 (Rab family GTPase YPT7): null, classical genetics PMID:11069774
- CCZ1 (Ccz1p): null, classical genetics PMID:11069774
